Organism: Rattus norvegicus
Source: Gene Ontology annotations
Aspect: biological process
Evidence codes: IEA electronic annotation; ISO sequence orthology

Genes annotated directly (2):
- F11r (F11 receptor): involved in, ISO
- Itgal (integrin subunit alpha L): involved in, IEA; ISO

GO term: memory T cell extravasation
The migration of a memory T cell from the blood vessels into the surrounding tissue. A memory T cell is a distinctly differentiated long-lived T cell that has the phenotype CD45RO-positive and CD127-positive.
Identifier: GO:0035683
Synonyms: memory T-cell extravasation
Parent terms: is a T cell extravasation
